pre-mRNA intronic pyrimidine-rich binding (GO:0097158)
Mus musculus, miEAA, GO Annotations indirect mature

microRNAs (9):
- mmu-miR-141-3p
- mmu-miR-181a-5p
- mmu-miR-340-5p
- mmu-miR-344d-3p
- mmu-miR-344e-3p
- mmu-miR-375-3p
- mmu-miR-410-3p
- mmu-miR-5101
- mmu-miR-876-5p
